Organism: Gallus gallus
Source: Gene Ontology annotations
Aspect: biological process
Evidence codes: IBA biological aspect of ancestor; IEA electronic annotation

Genes annotated directly (7):
- MAPKAPK2 (MAPK activated protein kinase 2): involved in, IBA; IEA
- PGF (placental growth factor): involved in, IBA
- FLT4 (fms related tyrosine kinase 4): involved in, IBA
- VEGFA: involved in, IBA
- NRP1 (neuropilin 1): involved in, IBA; IEA
- VEGFC: involved in, IBA; IEA
- FLT1 (fms related receptor tyrosine kinase 1): involved in, IEA; IBA

Genes annotated directly: involved in, IEA (8):
BCAR1, PTK2B, MAPK14, VEGFRKDRL, PRKD1, SULF1, HSPB1, KDR

Further genes annotated to more specific terms (4):
PDCD6, DAB2IP, CLEC14A, SLC31A1

GO term: vascular endothelial growth factor receptor signaling pathway
The series of molecular signals initiated by a ligand binding to a vascular endothelial growth factor receptor (VEGFR) on the surface of the target cell, and ending with the regulation of a downstream cellular process, e.g. transcription.
Identifier: GO:0048010
Synonyms: VEGF receptor signaling pathway; VEGF receptor signalling pathway; VEGFR signaling pathway
Parent terms: is a cell surface receptor protein tyrosine kinase signaling pathway
Child terms with annotated genes: vascular endothelial growth factor receptor-1 signaling pathway (1); vascular endothelial growth factor receptor-2 signaling pathway (5); vascular endothelial growth factor receptor-3 signaling pathway (1)
